Organism: Mus musculus
Source: Enrichr library MGI Mammalian Phenotype 2017
Set type: genes associated with a phenotype

Genes (10):
- Sod2 (superoxide dismutase 2, mitochondrial)
- Atp2a2 (ATPase, Ca++ transporting, cardiac muscle, slow twitch 2)
- Gnai2 (G protein subunit alpha i2)
- Acadvl (acyl-Coenzyme A dehydrogenase, very long chain)
- Tph1 (tryptophan hydroxylase 1)
- Slc8a3 (solute carrier family 8 (sodium/calcium exchanger), member 3)
- L2hgdh (L-2-hydroxyglutarate dehydrogenase)
- Aggf1 (angiogenic factor with G patch and FHA domains 1)
- Ppargc1a (peroxisome proliferative activated receptor, gamma, coactivator 1 alpha)
- Dmd (dystrophin, muscular dystrophy)

Gene set: MP:0002899 fatigue
